Organism: Mus musculus
Source: Gene Ontology annotations
Aspect: biological process
Evidence codes: IMP mutant phenotype

Genes annotated directly (1):
- Specc1l (sperm antigen with calponin homology and coiled-coil domains 1-like): acts upstream of or within, IMP (occurs in migratory cranial neural crest cell) PMID:26787558

GO term: neural crest cell delamination
The negative regulation of cell adhesion process in which a neural crest cell physically separates from the rest of the neural tube.
Identifier: GO:0036032
Synonyms: neural crest cell emigration; neural crest cell individualization
Parent terms: is a delamination
